SDHC (Homo sapiens): relations recorded in MSigDB transcription factor motif sets

SDHC has its expression controlled by FOXJ2; HNF1A; LEF1; MEF2A; POU2F1; SREBF1; STAT1.